Organism: Drosophila melanogaster
Source: Alliance of Genome Resources disease annotations
Evidence codes: IEA electronic annotation

Associated genes (2):
- CG13950 (uncharacterized protein): marker via orthology, IEA based on Lgals1 (Rno)
- Stat92E (Signal-transducer and activator of transcription protein at 92E): implicated via orthology, IEA based on STAT6 (Hsa)

Disease: lipoid nephrosis
A kidney disease with no or minimal histological glomerular changes on light microscopy and with no immune deposits. It is characterized by lipid accumulation in the epithelial cells of KIDNEY TUBULES and in the URINE. Patients usually show NEPHROTIC SYNDROME indicating the presence of PROTEINURIA with accompanying EDEMA.
Identifier: DOID:10966
Synonyms: Glomerulopathies, Minimal Change; Idiopathic Minimal Change Nephrotic Syndrome; Lipoid Nephroses; Minimal Change Disease; Minimal Change Diseases; Minimal Change Glomerulonephritides
Parent terms: is a nephrotic syndrome; is a nephrosis; is a glomerulonephritis
